Disease: Cyanosis
Species: Homo sapiens
Database: DisGeNET, all sources
UMLS: C0010520
Class: Sign or Symptom

Score 0.3 or more (4):
- CYB5R3 (cytochrome b5 reductase 3)
- ADRA2B (adrenoceptor alpha 2B)
- HBB (hemoglobin subunit beta)
- TGFB2 (transforming growth factor beta 2)

Score 0.1 to 0.3 (40):
HBG2 CHAT ACVRL1 SLC25A20 CHRNA1 CHRNB1 CHRND CHRNE COL13A1 CYB5A ENG GJA1 LMNA LRP4 MUSK MYO9A PCK1 SLC25A3 RAPSN SCN2A SCN4A SFTPB SFTPC SLC2A1 SLC18A3
SLC25A1 SNAP25 VAMP1 ZIC3 RBM10 ZMPSTE24 PRKAG2 TMEM260 SLC5A7 ALG8 MMP21 SYT2 AK9 DOK7 AGRN

Score below 0.1, mostly text-mined (10):
- ALDH2 (aldehyde dehydrogenase 2 family member)
- BRCA2 (BRCA2 DNA repair associated)
- CRP (C-reactive protein)
- FANCD2 (FA complementation group D2)
- HBA1 (hemoglobin subunit alpha 1)
- HBA2 (hemoglobin subunit alpha 2)
- MYH10 (myosin heavy chain 10)
- PSEN1 (presenilin 1)
- PPARGC1A (PPARG coactivator 1 alpha)
- ASXL1 (ASXL transcriptional regulator 1)
